positive regulation of smooth muscle contraction
Homo sapiens, Harmonizome dataset GO Biological Process Annotations 2023

Any process that activates or increases the frequency, rate or extent of smooth muscle contraction. (Gene Ontology, GO_0045987)

Link: http://amigo.geneontology.org/amigo/term/GO_0045987
Set type: biological process
Association: gene-biological process associations from curated gene annotations
Measurement: association by literature curation

Genes (10):
CTTN, F2R, GPER1, MYOCD, NMU, PROK2, SPHK1, SPX, SRF, TACR2
